Organism: Homo sapiens
Source: Enrichr library Rummagene signatures
Set type: gene sets mined from supplementary tables of open-access papers
Resource: https://rummagene.com/

Labelled up (102):
CTSO, SERPINB7, DYNC2LI1, CHST3, SPATA7, NHLRC3, TRPM4, KHDC1L, CTAGE8, SUOX, EEIG1, ZFYVE1, GLS, ZC2HC1C, APOLD1, FBXW10B, RYBP, CBFA2T2, TNFSF9, CTAGE9, GPR19, AASDH, CTAGE6, HOXC6, PARP16,
CBLB, PIGO, HINT3, IL15, CAT, ANGPT1, TRIM45, EFNA4, CPEB3, TATDN3, BAMBI, TBX19, FLCN, RNASE4, TRIM16, UNK, ZBTB20, H2AC4, MBNL2, CTH, ZKSCAN4, NUDT16, FBXW10, PHYH, SELENBP1,
ZKSCAN3, KHDC1, FZD2, MIA2, RHPN2P1, ACCS, PIK3C2B, ATP6V1B1, SMN1, ACACB, TRAFD1, UAP1L1, VAMP1, OSGIN2, CDKN2C, KITLG, HSPB8, H2AC8, ALKBH4, ERBB3, PLEKHF2, H2BC5, CTAGE4, VAMP2, RAB30,
RHPN2, RAP1GAP, TRIM16L, TRIM68, CTAGE1, SLC44A2, TRIM38, ACYP2, CTAGE15, ORMDL3, TYSND1, CCDC126, BEND6, EPB41L5, TMEM91, BMP4, LYST, SMN2, ATP6V1H, SLC43A2, TNFRSF19, PDK4, IRF9, ABCB9, KBTBD3,
NUPR1, DNAJB4

Set: PMC7018718-41598 2020 59340 MOESM1 ESM.xlsx-Induced-231-10A-up
Study: PMC7018718
